GO term: 1,4-alpha-oligoglucan phosphorylase activity
Species: Pseudomonas aeruginosa PAO1
Database: Gene Ontology annotations
Description: Catalysis of the reaction: 1,4-alpha-D-glucosyl(n) + phosphate = 1,4-alpha-D-glucosyl(n-1) + alpha-D-glucose 1-phosphate.
Identifier: GO:0004645
Parent terms: is a hexosyltransferase activity
Child terms with annotated genes: glycogen phosphorylase activity (1)
Aspect: molecular function
Evidence codes: IEA electronic annotation

Genes annotated directly (2):
- glgP (glycogen phosphorylase): enables, IEA
- PA2609 (hypothetical protein): enables, IEA
